Organism: Homo sapiens
Source: Enrichr library Rare Diseases AutoRIF ARCHS4 Predictions
Set type: genes associated with a disease
Resource: https://amp.pharm.mssm.edu/geneshot/

Genes (200):
ADAMTS2 HEG1 EMILIN1 CD151 AMOTL1 COL1A1 MARVELD1 KIF1C CIC ABL1 PRKACA NID2 MYO1C DYNC1H1 KIF13A GANAB CTNNA1 TEAD1 TJP1 DVL3 ARHGAP35 GBF1 PHLDB1 MYOF SCARF2
CD248 LTBP1 DDR2 LAMA2 SASH1 SHC1 PTPRK EVC SPTAN1 SELENON PALLD EXT1 ATP2A2 PLXNB2 ACTN4 PTPN21 MFN2 TLN2 SH3PXD2B ANKRD52 ZHX3 COL5A1 YAP1 PTK7 SH3PXD2A
DOCK1 RAD23B SNX33 TPM2 APP LRP1 LZTS2 NIBAN2 NFE2L1 PLOD1 FRMD6 PRRC2B ALPK2 GPR107 TSPAN9 CDC42BPB CLIC4 NFATC4 SAMD4A CHPF SERPINH1 CDC42EP1 SLC12A4 CALD1 MXRA7
PRRX1 ITGB5 KANK2 NCKAP1 MXRA8 FKBP9 SPTBN1 ADCY6 CDH11 COL12A1 MTSS2 SLC39A7 FAM168B COL5A2 PLXNA1 GNG12 SCAF1 CNOT12 ATP2B4 COL6A2 LOXL1 AFAP1 TRAM2 SEC61A1 ZC3H7B
TAOK2 COL18A1 HTRA1 RPS6KA2 GPC1 NACC2 MAP4 AC013461.1 NDST1 CALU TMEM184B SLC41A1 PALM2AKAP2 MPRIP DKK3 ACTN1 PARVA COL6A1 RRBP1 CKAP4 ITGB1 ARHGEF17 ZCCHC24 MRC2 HDLBP
SH3BP4 LMO7 MFGE8 SPEG CAVIN1 BCAR1 FKBP10 TRIO TANC1 PIP5K1C CHST3 SKI INPPL1 VASN CYTH3 NEK7 SMTN SYDE1 DAB2IP LTBP2 RAB11FIP5 PCOLCE COL16A1 GTF3C1 MTCL2
EHD2 ADAMTS7 MYH9 KIRREL1 DAG1 EFEMP2 POFUT2 TNS2 CRIM1 LAMB2 ADD1 TMEM63B FBN1 PXDN VCL MEGF8 PRRC2A ADGRA2 NFIX AFF4 LAMB1 SVIL NID1 SETD7 EPB41L2
NCOR2 TIMP2 TEAD3 IRS1 MAST2 TPM4 GAS6 FN1 ATRN TAGLN JCAD PTPRM CTIF FERMT2 ERF ZBTB47 LAMC1 ATN1 LOXL2 SLC4A2 MYL9 FSTL1 TOM1L2 PDGFRB CARM1

Gene set: Syndactyly type 2
